Organism: Mus musculus
Source: miEAA, NPInter mature

microRNAs (5):
- mmu-miR-669n
- mmu-miR-143-3p
- mmu-miR-741-3p
- mmu-miR-410-3p
- mmu-miR-877-3p

microRNA set: Ndst1
